# GOBP_NEGATIVE_REGULATION_OF_D_GLUCOSE_TRANSMEMBRANE_TRANSPORT

Organism: Homo sapiens
Source: MSigDB 2026.2.Hs, GO biological process

negative regulation of D-glucose transmembrane transport

Members (20):
- APPL2 (adaptor protein, phosphotyrosine interacting with PH domain and leucine zipper 2)
- CARTPT (CART prepropeptide)
- CERS1 (ceramide synthase 1)
- CTNND1 (catenin delta 1)
- ENPP1 (ectonucleotide pyrophosphatase/phosphodiesterase 1)
- GRB10 (growth factor receptor bound protein 10)
- GSK3A (glycogen synthase kinase 3 alpha)
- IL1B (interleukin 1 beta)
- INPP5K (inositol polyphosphate-5-phosphatase K)
- LEP (leptin)
- MIR103A1 (microRNA 103a-1)
- MIR107 (microRNA 107)
- MIR143 (microRNA 143)
- PEA15 (proliferation and apoptosis adaptor protein 15)
- PID1 (phosphotyrosine interaction domain containing 1)
- PRKCB (protein kinase C beta)
- RSC1A1
- SELENOS (selenoprotein S)
- SIRT6 (sirtuin 6)
- TNF (tumor necrosis factor)

Exact source: GO:0010829
